# Regulation of Hematopoietic Progenitor Cell Differentiation (GO:1901532)

Organism: Homo sapiens
Source: Enrichr library GO Biological Process 2026
Set type: genes annotated to a Gene Ontology biological process
Resource: http://www.geneontology.org/

Genes (18):
PDCD2, METTL3, ITCH, PUS7, FOXC1, KITLG, PRKDC, METTL14, KAT5, EIF2AK2, SPI1, MYB, DHX36, YTHDF2, ABL1, OSM, SETD1A, MIXL1
